# bivalirudin pharmacodynamics pathway

Organism: Homo sapiens
Source: Rat Genome Database Pathway Ontology annotations
Evidence codes: EXP inferred from experiment

The pathway of bivalirudin-target interaction and of the biochemical or physiological responses to drug. The drug is a bivalent direct thrombin inhibitor. Genetic variations can cause differences in the response of the organism to the drug.

Genes annotated directly: EXP from SMPDB (20):
- F9 (coagulation factor IX)
- FGG (fibrinogen gamma chain)
- FGB (fibrinogen beta chain)
- F10 (coagulation factor X)
- F5 (coagulation factor V)
- VKORC1 (vitamin K epoxide reductase complex subunit 1)
- FGA (fibrinogen alpha chain)
- PLAT (plasminogen activator, tissue type)
- PLG (plasminogen)
- F7 (coagulation factor VII)
- COL1A1 (collagen type I alpha 1 chain)
- KLKB1 (kallikrein B1)
- F13A1 (coagulation factor XIII A chain)
- F12 (coagulation factor XII)
- F2 (coagulation factor II, thrombin)
- F11 (coagulation factor XI)
- F3 (coagulation factor III, tissue factor)
- F13B (coagulation factor XIII B chain)
- GGCX (gamma-glutamyl carboxylase)
- F8 (coagulation factor VIII)

Identifier: PW:0002149
Parent terms: is a bivalirudin drug pathway
